# positive regulation of endothelial cell proliferation

Organism: Canis lupus familiaris
Source: Gene Ontology annotations
Aspect: biological process
Evidence codes: IBA biological aspect of ancestor; IEA electronic annotation; ISS sequence or structural similarity

Any process that activates or increases the rate or extent of endothelial cell proliferation.

Genes annotated directly (3):
- GDF2 (growth differentiation factor 2): involved in, IBA; IEA
- VEGFA (vascular endothelial growth factor A): involved in, IEA; ISS
- PDGFB (platelet derived growth factor subunit B): involved in, ISS

Genes annotated directly: involved in, IEA (22):
AKT3, BMP4, CCL26, CCR3, CDH13, ECM1, EGF, EGR3, HMGB2, HTR2B, PGF, PIK3CD, PPP1R16B, PRKD2, SCG2, STAT5A, THBS4, VEGFB, VEGFC, VEGFD, WNT5A, ZNF580

Further genes annotated to more specific terms (13):
GATA2, NUS1, FGFBP1, ITGA4, JCAD, PLCG1, AGTR1, SIRT6, PDPK1, HMOX1, SP1, IGF2, HMGB1

Identifier: GO:0001938
Synonyms: up regulation of endothelial cell proliferation; up-regulation of endothelial cell proliferation; upregulation of endothelial cell proliferation
Parent terms: is a regulation of endothelial cell proliferation; is a positive regulation of epithelial cell proliferation
Regulates: positively regulates endothelial cell proliferation
Child terms with annotated genes: positive regulation of blood vessel endothelial cell proliferation involved in sprouting angiogenesis (7); positive regulation of vascular endothelial cell proliferation (8)
